Gene set: GOMF_CYTOKINE_RECEPTOR_ACTIVITY
Species: Mus musculus
Database: MSigDB 2026.2.Mm, GO molecular function
Description: cytokine receptor activity
Exact source: GO:0004896

Members (112):
Ackr1, Ackr2, Ackr3, Ackr4, Ccr1, Ccr10, Ccr1l1, Ccr2, Ccr3, Ccr4, Ccr5, Ccr6, Ccr7, Ccr8, Ccr9, Ccrl2, Cd4, Cd44, Cd74, Cntfr, Crlf1, Crlf2, Csf2ra, Csf2rb, Csf2rb2,
Csf3r, Cx3cr1, Cxcr1, Cxcr2, Cxcr3, Cxcr4, Cxcr5, Cxcr6, Ebi3, Epor, F3, Flt3, Fzd4, Gfra1, Gfra2, Gfra3, Gfra4, Gfral, Ghr, Gpr25, Gpr35, Gpr75, Ifnar1, Ifnar2, Ifngr1,
Ifngr2, Ifnlr1, Il10ra, Il10rb, Il11ra1, Il11ra2, Il12b, Il12rb1, Il12rb2, Il13ra1, Il13ra2, Il15ra, Il17ra, Il17rb, Il17rc, Il17rd, Il17re, Il18r1, Il18rap, Il1r1, Il1r2, Il1rap, Il1rapl2, Il1rl1, Il1rl2,
Il20ra, Il20rb, Il21r, Il22ra1, Il22ra2, Il23r, Il27ra, Il2ra, Il2rb, Il2rg, Il31ra, Il3ra, Il4ra, Il5ra, Il6ra, Il6st, Il7r, Il9r, Lepr, Lifr, Mas1, Mpl, Mrgpra2a, Mrgpra3, Mrgpra4,
Mrgpra9, Mrgprb1, Mrgprb2, Mrgprb3, Mrgprb4, Mrgprb5, Mrgprb8, Mrgprx1, Mrgprx2, Osmr, Prlr, Xcr1
